# Chromoplast

Organism: Homo sapiens
Source: Enrichr library Jensen COMPARTMENTS
Set type: proteins located in a subcellular compartment
Resource: http://compartments.jensenlab.org/

Genes (41):
APEX1, IDH1, GLUL, CD46, ZFP36L2, PMVK, CELF3, COL18A1, RIDA, CLDN2, MVD, CRPPA, SPICE1, MVK, DHDDS, HSPA4, PLPP1, HSPD1, HPSE, IDH2, YME1L1, SLC6A8, SLC22A5, UCHL3, GPAT4,
NLRC4, RPIA, GPAT3, PLPP2, DET1, DECR1, ACSL1, HSP90AA1, TOMM5, MACF1, SP100, PLPP3, HHAT, CYCS, TYRP1, KLHL27
